Organism: Homo sapiens
Source: ChEA3 tissue library, pancreas
Content: genes co-expressed with the factor in samples of this tissue

Co-expressed genes (300):
NEUROD4, CNTN2, XKR7, RFX4, SLIT1, KRTAP8-3P, OTP, ACSL1, CTB-83J4.3, RP11-536C10.20, DBX1, SEMA5B, CAMKV, NCAN, SLC6A5, SEL1L, POU3F2, RP1-90J20.10, RP11-40A7.2, CELSR2, TMEM164, PAX3, GSX2, ENTPD4, POU3F4,
LMX1A, MAP6, UNC13B, SSTR4, SLC11A2, FOXN4, OR56A1, CRB2, RIMBP2, CACNA2D1, HES5, MFRP, SOX1, SNURFL, ADGRA1, ADGRG4, DLGAP3, CNGA3, SHISAL1, SYT11, FAM181A, MAN1A1, MARCKS, NELL2, GABARAPL1,
CHGA, GJD2, SOX3, GLYATL3, UNCX, CLPTM1LP1, POU3F3, ZFTA, TMEM132E, OR2AH1P, LBX1, UNC5D, AGT, MSI1, OR1L3, CLCN4, PRRC1, FAM181B, LRCH2, SCAMP5, RP11-483E23.4, LRIG1, HYOU1, AC139085.2, ILDR2,
RP11-546B8.6, SUSD6, NDRG4, FBXO21, RP11-312A15.1, TMEM151B, PNMA8B, PAIP2B, ARL1, EVX2, JPH4, DNAJC3, VANGL2, PPM1L, RP11-564C4.4, OR5K2, CDH1, PPP6R2P1, RP11-419C5.3, GPR139, AQP10, MTND4P1, ARFGAP3, PHB1P17, MAGEL2,
TMEM263, CDHR3, RP11-404K5.2, NEUROG1, TMEM63C, ATP8B2, GOLM2, HERC3, APBA1, FAR2P1, SCRT2, SLC1A4, UBQLN4P2, YPEL2, DUSP16, NHLH2, C14orf132, REXO1L3P, ATRN, BTG2, HES6, VAT1L, C6orf89, TM9SF2, SOCS7,
ADCYAP1R1, SPPL2C, NRXN3, CHRNB2, EIF4A2, PGBD5, SOX14, MANF, RP11-358N4.3, RP11-395G17.1, SCARB2, MAGED4, PTCH1, ZNF664, STOX2, KCNT2, RAP1GAP2, RP11-56P9.10, VWA5B2, HOXD4, SYP, HOXD3, GNS, DCTN4, GRAMD4P8,
FAM174B, CACNG5, AC068831.12, USP9X, GSR, ARL10, RP11-96L14.8, GABRA5, MAGT1, TRIM2, MTND1P35, CDC50A, CDC50B, NDNF, CRMP1, SEZ6L, NPHS1, SLC39A14, SLC33A1, PPM1H, ABAT, FAM90A13, MGAT4A, CYB561D1, NPAP1P7,
ATXN7L3B, PKD2, CABP2, CTDSP2, CELF3, RP11-19P22.7, CYP2U1, RP11-776A13.4, NOVA2, KCNH6, NECAP1, TMEM64, SEC22B, SLC39A9, CADPS2, FAM8A2P, ASIC5, FAR2P4, ZNF229, NEUROD1, CNTN5, SMIM14, AKR1D1P1, CHM, INSM1,
IGSF11, PRR18, SDK2, EGLN1, ATP6V1B2, LELP1, SARM1, KCTD12, SEC31A, ENPP4, RNF41, MID1IP1, GAS2L1P1, DENND11, PCDH19, DLG4, UNC119B, PLXNC1, TFAP2B, SV2B, MACO1, COG6, ARRDC4, DUSP3, KIDINS220,
RP5-947P14.2, KRT3, RP11-325K19.6, PHF21B, TRH, SRPRA, EXD2, SLC39A7, SLC6A6, RAB11FIP1, GRIK3, CICP19, CNIH2, CLDN12, CERK, LARP7P4, RP11-216N14.5, DPYSL5, ARNT2, OS9, ANO5, RP11-583F24.4, AMER3, SLC35A5, PCBP3,
MEGF9, CDKN1C, IFT70A, RPRM, PGM3, SDC4, FEV, SV2A, FBXO3, DRD5P2, DNAJC14, CLCN3, ABHD15, ABHD2, EIF2AK3, UGT2B7, DUX4L46, SMAD4, PCDH8P1, RP11-347H15.6, SAPCD2P1, NR2C2, RIN2, KIF5C, SORT1,
UFL1, AC007322.1, HOXD1, PNMA2, TBC1D9, GLS2, DUX4L18, TMEM132D, TRIM9, GFPT1, BNIP5, ATF3, CECR2, BMP5, HSD11B1, JAK1, FAM219A, ANHX, ELOA2, UBL3, AC009299.5, GFRA1, PIGA, SEC23B, ABHD17AP7

Transcription factor: FERD3L (Fer3 like bHLH transcription factor)
